Relations of Saccharomyces cerevisiae CST6 in curated interaction databases, through Pathway Commons

CST6 interacts with CCR4 (BioGRID) [PMID 29158339]; DSN1 (BioGRID) [PMID 21107429]; IDI1 (IntAct/BioGRID) [PMID 18467557]; LSM12 (IntAct/BioGRID) [PMID 16554755]; MCM10 (IntAct/BioGRID) [PMID 16554755]; NAB2 (BioGRID) [PMID 19840948]; NOP9 (IntAct) [PMID 14690591]; RAD53 (BioGRID) [PMID 17130285]; SSA1 (IntAct) [PMID 19536198]; SSA2 (IntAct) [PMID 19536198].